Relations of Homo sapiens ZSCAN4 in curated interaction databases, through Pathway Commons

ZSCAN4 interacts with CIB3 (IntAct/BioGRID) [PMID 32296183]; CTBP2 (IntAct/BioGRID) [PMID 32296183]; EXOC8 (IntAct/BioGRID) [PMID 32296183]; FAM110A (IntAct/BioGRID) [PMID 32296183]; HAT1 (IntAct/BioGRID) [PMID 32296183]; HCK (IntAct/BioGRID) [PMID 32296183]; KAT5 (IntAct/BioGRID) [PMID 32296183]; LAMTOR3 (IntAct/BioGRID) [PMID 32296183]; PARD6B (IntAct/BioGRID) [PMID 32296183]; RNF20 (BioGRID) [PMID 29477841]; SMAD1 (BIND/IntAct/BioGRID/HPRD) [PMID 15231748]; SMAD9 (BIND/IntAct/BioGRID/HPRD) [PMID 15231748]; TBC1D22B (IntAct/BioGRID) [PMID 32296183]; TNF (IntAct) [PMID 33179750]; TNFSF14 (IntAct) [PMID 33179750]; TRAF3 (IntAct/BioGRID) [PMID 32296183].